iModulon: Fnr-3 iModulon
Species: Escherichia coli K-12 MG1655
Database: iModulonDB, dataset modulome
Regulator: Fnr
Function: Anaerobic growth
Category: Energy Metabolism
Overlap with the known regulon: precision 50%, recall 9%
Method: independent component analysis of an RNA expression compendium
Expression variance explained: 0.67%

Member genes:
- bssR (b0836): regulator of biofilm formation [Function unknown]
- dmsA (b0894): dimethyl sulfoxide reductase subunit A [Energy production and conversion]
- focA (b0904): formate channel FocA [Inorganic ion transport and metabolism]
- narK (b1223): nitrate:nitrite antiporter NarK [Inorganic ion transport and metabolism]
- ompW (b1256): outer membrane protein W [Cell wall/membrane/envelope biogenesis]
- ydfZ (b1541): putative selenoprotein YdfZ [Function unknown]
- ynfK (b1593): putative dethiobiotin synthetase [Coenzyme transport and metabolism]
- ydjX (b1750): DedA family protein YdjX [Function unknown]
- yecH (b1906): DUF2492 domain-containing protein YecH [Function unknown]
- yehD (b2111): putative fimbrial protein YehD [Cell motility]
- grcA (b2579): stress-induced alternate pyruvate formate-lyase subunit [Function unknown]
- yhbU (b3158): putative peptidase YhbU [Post-translational modification, protein turnover,and chaperones]
- nirB (b3365): nitrite reductase catalytic subunit NirB [Energy production and conversion]
- nikA (b3476): Ni(2(+)) ABC transporter periplasmic binding protein [Amino acid transport and metabolism]
- nrfB (b4071): periplasmic nitrite reductase penta-heme c-type cytochrome [Energy production and conversion]
- nrdD (b4238): anaerobic ribonucleoside-triphosphate reductase [Nucleotide transport and metabolism]
- ynfO (b4533): Qin prophage; protein YnfO [Function unknown]
- ylcI (b4589): DLP12 prophage; DUF3950 domain-containing protein YlcI [Function unknown]
